Organism: Mus musculus
Source: miEAA, miRTarBase mature

microRNAs (1):
mmu-miR-758-3p

microRNA set: Kcnmb4
